Organism: Mus musculus
Source: Gene Ontology annotations
Aspect: biological process
Evidence codes: IMP mutant phenotype

Genes annotated directly (1):
- Rhoa (ras homolog family member A): involved in, IMP PMID:25398325

Further genes annotated to more specific terms (19):
- Tox (thymocyte selection-associated high mobility group box)
- Bcl2 (B cell leukemia/lymphoma 2)
- Otud5 (OTU domain containing 5)
- Il4 (interleukin 4)
- Mtor (mechanistic target of rapamycin kinase)
- Spn (sialophorin)
- Kctd9 (potassium channel tetramerisation domain containing 9)
- Stat6 (signal transducer and activator of transcription 6)
- Stat3 (signal transducer and activator of transcription 3)
- Tbx21 (T-box 21)
- Ly9 (lymphocyte antigen 9)
- Batf (basic leucine zipper transcription factor, ATF-like)
- Slamf6 (SLAM family member 6)
- Tgfb1 (transforming growth factor, beta 1)
- Irf4 (interferon regulatory factor 4)
- Foxp3 (forkhead box P3)
- Il6ra (interleukin 6 receptor, alpha)
- Il6 (interleukin 6)
- Ctsl (cathepsin L)

GO term: alpha-beta T cell lineage commitment
The process in which a pro-T cell becomes committed to becoming an alpha-beta T cell.
Identifier: GO:0002363
Synonyms: alpha-beta T lymphocyte lineage commitment; alpha-beta T-cell lineage commitment; alpha-beta T-lymphocyte lineage commitment
Parent terms: is a T cell lineage commitment; part of alpha-beta T cell differentiation
Child terms with annotated genes: NK T cell lineage commitment (2); CD4-positive, alpha-beta T cell lineage commitment (17); CD8-positive, alpha-beta T cell lineage commitment (2)
